Relations of Homo sapiens SRRM3 in curated interaction databases, through Pathway Commons

SRRM3 interacts with HNRNPH1 (BioGRID) [PMID 26760575]; RIGI (BioGRID) [PMID 32513696]; TRIM25 (BioGRID) [PMID 29117863].